Organism: Mus musculus
Source: miEAA, GO Annotations indirect mature

microRNAs (3):
mmu-miR-24-3p mmu-let-7b-5p mmu-miR-15a-5p

microRNA set: Fc-gamma receptor I complex binding (GO:0034988)
